Organism: Homo sapiens
Source: Harmonizome dataset GeneSigDB Published Gene Signatures
Set type: PubMedID
Association: gene-PubMedID associations by PubMedID of publication reporting gene signature
Measurement: association by data aggregation

Genes (11):
- BCL2 (BCL2 apoptosis regulator)
- BTK (Bruton tyrosine kinase)
- CARD8 (caspase recruitment domain family member 8)
- IL24 (interleukin 24)
- PDCD4 (programmed cell death 4)
- PIM1 (Pim-1 proto-oncogene, serine/threonine kinase)
- RPS6KA1 (ribosomal protein S6 kinase A1)
- S1PR1 (sphingosine-1-phosphate receptor 1)
- SET (SET nuclear proto-oncogene)
- SH3BP5 (SH3 domain binding protein 5)
- UGGT1 (UDP-glucose glycoprotein glucosyltransferase 1)

Gene set: 17313671-SuppTable1a
Study: PMID:17313671
Link: http://genesigdb.org/genesigdb/signaturedetail.jsp?signatureId=17313671-SuppTable1a
